Set: GOBP_POSITIVE_REGULATION_OF_EXOCYTOSIS
Species: Homo sapiens
Database: MSigDB 2026.2.Hs, GO biological process
Description: positive regulation of exocytosis
Exact source: GO:0045921

Members (81):
HYAL3, GATA1, TAC1, TSG101, RAB2B, UNC13D, VPS4A, ITGB2, PDCD6IP, STXBP5, SDC1, GATA2, POMC, RAB3D, RAB5A, KLRC2, NLGN1, SYT1, CADPS2, RAB27A, CD177, SNX4, CADPS, SYT7, SYT10,
VAMP7, RPH3AL, SYTL4, MC5R, RPH3A, CACNA1B, FGA, DOC2B, SDCBP, HLA-F, S100A10, FGB, DOC2A, RAB3A, F2RL1, RAB9A, PPP3CA, CARTPT, AP1G1, SMPD3, ADORA3, GAB2, ZP3, PRKCA, STX4,
CLASP1, KCNB1, LAMP1, SDC4, SYT4, SLC4A8, ATP13A2, SNCA, HGS, ITGAM, PLA2G3, VPS4B, IFNG, FGG, ANXA2, RAB7A, FGR, CHMP2A, CD160, RAB27B, CLASP2, RUFY4, SNF8, RAB15, SPHK2,
EXPH5, VAMP8, STXBP1, STAM, STX1A, SCAMP5
